Organism: Homo sapiens
Source: miEAA, NPInter mature

microRNAs (1):
- hsa-miR-106a-3p

microRNA set: RP4-785G19.5
